Organism: Rattus norvegicus
Source: Reactome, Enrichment Map gene sets
Note: members projected from human orthologs

Genes (31):
- Traf2 (Tnf receptor-associated factor 2)
- Peli1 (pellino E3 ubiquitin protein ligase 1)
- Tradd (TNFRSF1A-associated via death domain)
- Hsp90aa1 (heat shock protein 90 alpha family class A member 1)
- Itch (itchy E3 ubiquitin protein ligase)
- Pdcd6ip (programmed cell death 6 interacting protein)
- Ripk3 (receptor-interacting serine-threonine kinase 3)
- Birc3 (baculoviral IAP repeat-containing 3)
- Birc2 (baculoviral IAP repeat-containing 2)
- Cdc37 (cell division cycle 37, HSP90 cochaperone)
- Ubbl1 (ubiquitin B like 1)
- Cflar (CASP8 and FADD-like apoptosis regulator)
- Prkn (parkin RBR E3 ubiquitin protein ligase)
- Mlkl (mixed lineage kinase domain like pseudokinase)
- Faslg (Fas ligand)
- Ube2l3 (ubiquitin-conjugating enzyme E2L 3)
- Ubb (ubiquitin B)
- Ubc (ubiquitin C)
- Sdcbp (syndecan binding protein)
- Flot2 (flotillin 2)
- Casp8 (caspase 8)
- Tnfsf10 (TNF superfamily member 10)
- Ogt (O-linked N-acetylglucosamine (GlcNAc) transferase)
- Fadd (Fas associated via death domain)
- Fas (Fas cell surface death receptor)
- Flot1 (flotillin 1)
- Xiap (X-linked inhibitor of apoptosis)
- Rps27a (ribosomal protein S27a)
- Tnfrsf10b (TNF receptor superfamily member 10b)
- Ripk1 (receptor interacting serine/threonine kinase 1)
- Stub1 (STIP1 homology and U-box containing protein 1)

Pathway: RIPK1-mediated regulated necrosis
Identifier: R-RNO-5213460.1
